lansoprazole
Homo sapiens, DSigDB

Evidence: approved drug, PubChem bioassay activity

Targets (23):
- AHR (aryl hydrocarbon receptor): Potency 4.2163 uM; AhR Potency (uM) 5.01111 uM; AhR Potency (uM) 7.99696 uM; Potency 19.3312 uM
- ALOX15 (arachidonate 15-lipoxygenase): Potency 25.1189 uM
- ATP4A (ATPase H+/K+ transporting subunit alpha)
- ATP4B (ATPase H+/K+ transporting subunit beta)
- BAZ2B (bromodomain adjacent to zinc finger domain 2B): Potency 35.4813 uM
- CYP1A2 (cytochrome P450 family 1 subfamily A member 2)
- CYP2C19 (cytochrome P450 family 2 subfamily C member 19): Potency 0.1 uM; IC50 0.3367 uM; Potency 1.2589 uM
- CYP2D6 (cytochrome P450 family 2 subfamily D member 6 (gene/pseudogene)): IC50 5.3148 uM; Potency 31.6228 uM
- CYP3A4 (cytochrome P450 family 3 subfamily A member 4): Potency 15.8489 uM; Potency 25.1189 uM
- GFER (growth factor, augmenter of liver regeneration)
- MAPT (microtubule associated protein tau): Ki 0.0025 uM; Potency 15.8489 uM; Potency 19.9526 uM; Potency 25.1189 uM
- MCL1 (MCL1 apoptosis regulator, BCL2 family member)
- NFE2L2 (NFE2 like bZIP transcription factor 2): Potency 8.412 uM; Ratio Potency (uM) 10.5901 uM; Ratio Potency (uM) 21.6899 uM
- NPC1 (NPC intracellular cholesterol transporter 1): Potency 2.8184 uM
- PHOSPHO1 (phosphoethanolamine/phosphocholine phosphatase 1): IC50_Mean 0.434 uM
- PIP4K2A (phosphatidylinositol-5-phosphate 4-kinase type 2 alpha)
- PLK1 (polo like kinase 1): Potency 26.6795 uM
- PPARG (peroxisome proliferator activated receptor gamma)
- PRMT1 (protein arginine methyltransferase 1)
- RAB9A (RAB9A, member RAS oncogene family): Potency 3.9811 uM
- RGS4 (regulator of G protein signaling 4): Potency 16.8336 uM
- TDP1 (tyrosyl-DNA phosphodiesterase 1): Potency 10.3225 uM
- VDR (vitamin D receptor): Potency 25.1189 uM; Potency 44.6684 uM
